# CHEMBL76457

Organism: Homo sapiens
Source: DSigDB
Evidence: Therapeutic Target Database

Inhibitor (5):
- ADRA2C (adrenoceptor alpha 2C)
- ADRA1D (adrenoceptor alpha 1D)
- ADRA1B (adrenoceptor alpha 1B)
- ADRA2A (adrenoceptor alpha 2A)
- ADRA1A (adrenoceptor alpha 1A)
